histone deacetylase regulator activity
Mus musculus, Gene Ontology annotations

Binds to and modulates the activity of histone deacetylase.

Identifier: GO:0035033
Parent terms: is a enzyme regulator activity
Child terms with annotated genes: histone deacetylase inhibitor activity (2)
Aspect: molecular function
Evidence codes: IBA biological aspect of ancestor; IDA direct assay; IGI genetic interaction; IMP mutant phenotype; ISO sequence orthology; TAS traceable author statement

Genes annotated directly (6):
- Ncor1 (nuclear receptor co-repressor 1): enables, IMP PMID:15695367; IDA PMID:19037247
- Ing2 (inhibitor of growth family, member 2): enables, TAS PMID:21124965
- Trp53 (transformation related protein 53): enables, IDA (has input Afp) PMID:15657445
- Hopx (HOP homeobox): enables, IGI with Hdac2 PMID:12975471; IBA
- Sirt6 (sirtuin 6): enables, ISO
- Mapk8 (mitogen-activated protein kinase 8): enables, ISO

Further genes annotated to more specific terms (2):
Ucn, Ski
